# CCNT1

Organism: Homo sapiens
Source: Harmonizome dataset Pathway Commons Protein-Protein Interactions
Set type: interacting protein
Association: protein-protein associations from low-throughput or high-throughput protein-protein interaction data
Measurement: association by data aggregation

cyclin T1. This gene encodes a member of the highly conserved cyclin C subfamily. The encoded protein tightly associates with cyclin-dependent kinase 9, and is a major subunit of positive transcription elongation factor b (p-TEFb). In humans, there are multiple forms of positive transcription elongation factor b, which may include one of several different cyclins along with cyclin-dependent kinase 9. The complex containing the encoded cyclin and cyclin-dependent kinase 9 acts as a cofactor of human immunodeficiency virus type 1 (HIV-1) Tat protein, and is both necessary and sufficient for full activation of viral transcription. This cyclin and its kinase partner are also involved in triggering transcript elongation through phosphorylation of the carboxy-terminal domain of the largest RNA polymerase II subunit. Overexpression of this gene is implicated in tumor growth. Alternative splicing results in multiple transcript variants. [provided by RefSeq, Apr 2013] (NCBI Entrez Gene Database, 904)

Genes (981):
AAK1, ABCF1, ABCF3, ACIN1, ACOT8, ACOT9, ACOX1, ACTB, ACTL6A, ACTN4, ACTR1A, ACTR2, ADGRV1, ADNP, AFF1, AFF2, AFF3, AFF4, AFG2A, AFG2B, AGRN, AHCY, AHCYL1, AHCYL2, AHNAK,
AHR, AIMP1, AIMP2, AIP, ALB, ALDH3A2, ALYREF, ANAPC1, ANLN, ANXA2, ANXA7, AP1B1, AP2A1, AP2A2, AP2B1, AP2M1, AP3B1, APBB1IP, APC, API5, APOB, AQR, ARAP1, ARCN1, ARF4,
ARF5, ARFGEF2, ARG1, ARHGEF1, ARHGEF17, ARHGEF2, ARID1A, ATM, ATP5F1A, ATR, ATRX, AURKA, AURKB, AXIN1, AZI2, BABAM1, BACH1, BANF1, BARD1, BAZ1A, BBS9, BCAP31, BCAS2, BCL7C, BCLAF1,
BLM, BMP2K, BRD4, BRD8, BRDT, BRIX1, BTAF1, BUB1, BUB1B, BUB3, BZW1, BZW2, C11orf58, CAD, CALCOCO2, CAMK2D, CAMK2G, CAMKK2, CAMSAP2, CAMSAP3, CAND1, CAPG, CAPZA1, CAT, CCDC77,
CCNB1, CCNC, CCNT2, CCT2, CCT3, CCT4, CCT5, CCT6A, CCT7, CCT8, CDC14A, CDC16, CDC23, CDC27, CDC37, CDC42EP1, CDC5L, CDC73, CDK1, CDK12, CDK15, CDK17, CDK19, CDK3, CDK8,
CDK9, CDKN2AIP, CELF1, CELF2, CHD1L, CHD3, CHD4, CHD7, CHD8, CHEK1, CHERP, CKAP4, CKAP5, CLASP2, CLP1, CLTC, CNOT1, COL8A1, COPA, COPB1, COPB2, COPG1, COPG2, COPS3, COPS5,
COPS6, CPNE3, CPSF1, CPSF2, CPSF3, CPSF4, CPSF6, CPSF7, CROCC, CSE1L, CSK, CSNK1A1, CSNK1D, CSNK1E, CSNK2A1, CSTF3, CTNNA1, CTNNB1, CTTN, CUL1, DAB2, DARS1, DCAF16, DCD, DCTN1,
DCTN2, DDR1, DDX1, DDX17, DDX19A, DDX19B, DDX21, DDX23, DDX39A, DDX39B, DDX3X, DDX41, DDX42, DDX46, DDX5, DEPDC7, DHX15, DHX8, DHX9, DIAPH1, DIAPH3, DIDO1, DLAT, DLST, DMAP1,
DNAJA1, DNAJC10, DNAJC13, DNM1L, DNM2, DOCK1, DOCK2, DPF2, DRG1, DSC1, DSG1, DSP, DST, DYNC1H1, DYNC1I2, DYNC1LI1, DYNC1LI2, DYNLL1, DYNLL2, EAF1, EAF2, EBNA1BP2, EEA1, EEF1A1, EEF1D,
EEF1G, EEFSEC, EFTUD2, EGFR, EHD1, EHD4, EIF2S1, EIF2S2, EIF2S3, EIF3A, EIF3B, EIF3C, EIF3E, EIF3F, EIF3G, EIF3H, EIF3I, EIF3L, EIF4A1, EIF4A3, EIF4G2, EIF5B, ELAVL1, ELL, ELL2,
ELL3, ENAH, ENKD1, EP300, EPPK1, EPRS1, EPS8L2, ERI2, ESR1, ETF1, ETV6, EXOC1, EXOC2, EXOC3, EXOC4, EXOC5, EXOC7, EXOSC10, EXOSC6, FAM110B, FANCI, FASN, FBN2, FBXO3, FCHO2,
FEN1, FER, FERMT1, FGFR1, FGFR4, FHOD1, FIP1L1, FKBP5, FLG2, FLII, FLNB, FRG1, FUBP1, FUS, FYTTD1, G3BP2, GAK, GANAB, GAPDH, GATAD2A, GATAD2B, GCN1, GEMIN4, GEMIN5, GIPC1,
GNA14, GNAI3, GNL3, GOLGA2, GOLGB1, GPRC5A, GRB2, GRIA4, GRIPAP1, GRN, GSDME, GSK3A, GSK3B, GSPT1, GTF2F1, GTF2I, GTF3C1, GTF3C2, GTF3C3, GTF3C4, GTPBP4, GULP1, H1-1, H1-4, H4C6,
HBS1L, HDAC1, HDAC2, HDAC6, HDLBP, HEBP1, HELLS, HERC1, HEXIM1, HEXIM2, HIC2, HIP1R, HIRA, HLTF, HMMR, HNF4A, HNRNPA0, HNRNPA1, HNRNPA2B1, HNRNPA3, HNRNPAB, HNRNPC, HNRNPD, HNRNPDL, HNRNPF,
HNRNPH1, HNRNPH3, HNRNPK, HNRNPL, HNRNPM, HNRNPR, HNRNPU, HNRNPUL1, HNRNPUL2, HRNR, HSD17B4, HSP90AA1, HSP90AB1, HSP90B1, HSPA12A, HSPA1B, HSPA5, HSPA8, HSPB1, HSPD1, HSPH1, HTATSF1, HTN1, IARS1, IDS,
IK, IKBKE, ILF2, ILF3, ILK, INTS1, INTS12, INTS13, INTS3, IPO5, IPO7, IPO9, IQCB1, IQGAP1, IQGAP3, ITGB4, JMJD6, JUP, KARS1, KDM1A, KDM1B, KHDRBS1, KIF11, KIF21A, KIF27,
KIF2C, KIF4A, KIFBP, KLB, KLHL40, KMT2A, KMT2D, KPNA1, KPNA2, KPNB1, KRT1, KRT10, KRT13, KRT14, KRT15, KRT16, KRT17, KRT18, KRT19, KRT2, KRT5, KRT6A, KRT6B, KRT7, KRT73,
KRT77, KRT8, KRT80, KRT9, KTI12, KTN1, LAGE3, LARP1, LARP7, LARS1, LDLRAP1, LEO1, LGALS3BP, LIMS1, LMNA, LRRC40, LRRC47, LRRFIP2, LRWD1, LUC7L2, MAD1L1, MAGED2, MAGOH, MALT1, MAP2,
MAP2K2, MAP2K3, MAP2K7, MAP3K11, MAPK14, MAPK8, MARK1, MARK2, MARK3, MARK4, MATR3, MAX, MBD3, MBP, MDFIC, MDN1, MED1, MED10, MED11, MED12, MED13, MED13L, MED14, MED15, MED16,
MED17, MED18, MED19, MED20, MED21, MED23, MED24, MED25, MED26, MED27, MED28, MED29, MED31, MED4, MED6, MED7, MED8, MED9, MELK, MEPCE, MET, METTL13, MLH1, MLKL, MLLT1,
MLLT3, MORF4L1, MORF4L2, MRE11, MSH2, MSH6, MTA2, MTREX, MVP, MYBBP1A, MYC, MYH2, MYH9, MYO15B, MYO6, NACC1, NAP1L1, NAP1L4, NARF, NAT10, NBN, NCAPD2, NCAPG, NCAPH, NCOA2,
NCOR1, NCOR2, NDC80, NEDD8, NELFB, NELFCD, NELFE, NFIC, NIBAN2, NIP7, NIPBL, NOL8, NOLC1, NONO, NOP2, NPM1, NPM3, NQO2, NR2C2, NR2F2, NR2F6, NSD3, NSF, NSUN2, NSUN5,
NUCLEOLIN, NUDC, NUF2, NUFIP1, NUMA1, NUP153, NUP155, NUP37, OGT, OLA1, ORC2, ORC3, OTUD4, OXSR1, PABPC1, PABPC4, PABPN1, PAK1, PAK4, PARP4, PARVA, PARVB, PAXIP1, PBRM1, PCBP2,
PCF11, PCM1, PCMTD2, PDCD6IP, PDCD7, PDHB, PDLIM7, PDPK1, PELP1, PFKM, PFKP, PGC, PHF5A, PHGDH, PICALM, PIK3R4, PIM1, PIMREG, PKM, PKN1, PKN2, PKP3, PLEC, PLK1, PLRG1,
PML, PMS1, PNN, POGZ, POLD1, POLE, POLR1C, POLR2A, POLR2B, POLR2C, POLR2D, POLR2E, POLR2F, POLR2G, POLR2H, POLR2I, POLR2J, POLR2K, POLR2L, PPARGC1A, PPIH, PPM1G, PPP1CA, PPP2R1A, PPP2R1B,
PRDX1, PRKAA1, PRKAA2, PRKAB1, PRKAB2, PRKAG1, PRKAG2, PRKCA, PRKCD, PRKDC, PRMT1, PRPF19, PRPF3, PRPF4, PRPF40A, PRPF6, PRPF8, PSMA2, PSMA6, PSMA7, PSMC1, PSMC2, PSMC3, PSMC4, PSMC5,
PSMC6, PSMD1, PSMD11, PSMD12, PSMD13, PSMD2, PSMD3, PTBP1, PTBP2, PTBP3, PUF60, PUM1, PUM2, PURA, PWP1, PYCR1, QARS, RACGAP1, RACK1, RAD18, RAD21, RAD50, RAE1, RALY, RANBP2,
RANGAP1, RARS1, RB1CC1, RBBP5, RBBP7, RBM10, RBM14, RBM15, RBM17, RBM39, RBM4, RBM45, RBMS1, RBMX, RCOR1, RFC2, RFC3, RFC4, RFC5, RIF1, RING1, RIOK1, RNF2, RNPC3, ROCK2,
RPL10, RPL10A, RPL11, RPL12, RPL13, RPL13A, RPL14, RPL15, RPL17, RPL18, RPL18A, RPL19, RPL22, RPL23, RPL23A, RPL24, RPL27, RPL3, RPL30, RPL31, RPL36, RPL4, RPL5, RPL7, RPL7A,
RPL8, RPLP0, RPN1, RPN2, RPS10, RPS11, RPS12, RPS13, RPS14, RPS15A, RPS16, RPS18, RPS19, RPS2, RPS20, RPS23, RPS24, RPS25, RPS26, RPS27, RPS28, RPS3, RPS3A, RPS4X, RPS5,
RPS6, RPS6KA1, RPS6KA3, RPS6KA4, RPS6KA6, RPS6KB2, RPS7, RPS8, RPS9, RPSA, RRBP1, RRP36, RTCB, RTRAF, RUVBL1, RUVBL2, SACK1D, SACK1H, SACS, SART1, SCN3A, SCYL2, SEC23B, SEC24B, SEC31B,
SEH1L, SEPTIN7, SEPTIN9, SERBP1, SERPINB12, SETX, SF3A1, SF3A3, SF3B1, SF3B2, SF3B3, SF3B4, SFPQ, SHOC2, SHROOM3, SIK2, SIK3, SIRT1, SKP2, SMAD1, SMAD2, SMAD3, SMAD4, SMARCA2, SMARCA4,
SMARCA5, SMARCAD1, SMARCB1, SMARCC1, SMARCC2, SMARCD1, SMARCE1, SMC1A, SMC2, SMC3, SMC4, SMCHD1, SMN2, SND1, SNRNP200, SNRNP40, SNRNP48, SNRNP70, SNRPA1, SNRPB2, SNRPD2, SNRPD3, SNRPE, SNUPN, SNW1,
SOX2, SPR, SPTAN1, SPTBN1, SQSTM1, SRP14, SRP19, SRP54, SRP68, SRP72, SRRM1, SRRM2, SRSF1, SRSF11, SRSF2, SRSF3, SRSF5, SRSF6, SRSF7, STAG1, STIP1, STK10, STK3, STK33, STK4,
SUB1, SUGP2, SUGT1, SUMO1, SUPT16H, SUPT5H, SUPV3L1, SURF4, SYK, SYMPK, SYNCRIP, TAF1, TAF10, TAF11, TAF12, TAF13, TAF15, TAF2, TAF3, TAF4, TAF4B, TAF5, TAF6, TAF7, TAF8,
TAF9, TANK, TAOK1, TARDBP, TBK1, TBL1XR1, TBP, TCEA1, TCF20, TCP1, TENT4A, TERF1, TERF2, TEX15, THOC1, THOC2, THRAP3, TIAL1, TLN1, TMEM33, TMPO, TMTC2, TNIK, TNK1, TNK2,
TNPO1, TOX4, TP53BP1, TP73, TPR, TRAP1, TRIM21, TRIM28, TRIM33, TRIO, TRIP12, TRIP13, TRUB1, TSG101, TSLIG3A, TTK, TTN, TUBA1B, TUBA1C, TUBA3E, TUBA4A, TUBB, TUBB1, TUBB3, TUBB4B,
TUBG1, TUBGCP2, TUBGCP3, TUFM, TWF1, U2AF1, U2AF2, U2SURP, UBA5, UBA52, UBC, UBE2A, UBE2M, UBE2N, UBE2O, UBE2Q1, UBL4A, UCHL5, ULK3, UNC45A, UPF1, UPF2, USP11, USP39, USP48,
UTRN, VASP, VIM, VIPAS39, VPS33B, VRK1, WAPL, WDR18, WDR33, WDR5, WIZ, XIRP1, XPC, XPO1, XPO6, XRCC5, XRCC6, XRN2, YBX1, YBX3, YLPM1, YTHDC2, YWHAG, YWHAH, YWHAZ,
YY1, ZFP91, ZMAT5, ZNF326, ZNF579, ZNF638

Link: http://www.ncbi.nlm.nih.gov/gene/904
